Organism: Bos taurus
Source: Gene Ontology annotations
Aspect: molecular function
Evidence codes: IBA biological aspect of ancestor; IEA electronic annotation; ISS sequence or structural similarity

Genes annotated directly (4):
- UIMC1 (ubiquitin interaction motif containing 1): enables, IBA; IEA
- DNAJC2 (DnaJ heat shock protein family (Hsp40) member C2): enables, IEA; ISS
- RNF169 (ring finger protein 169): enables, IEA
- TP53BP1 (tumor protein p53 binding protein 1): enables, IEA

GO term: ubiquitin-modified histone reader activity
A histone reader that recognizes a histone bearing a ubiquinated lysine residue.
Identifier: GO:0061649
Synonyms: ubiquitin modification-dependent histone binding
Parent terms: is a ubiquitin-modified protein reader activity; is a histone reader activity
